# prostaglandin F receptor activity (GO:0004958)

Organism: Homo sapiens
Source: miEAA, GO Annotations indirect mature

microRNAs (2):
- hsa-miR-21-5p
- hsa-miR-570-3p
